Organism: Danio rerio
Source: FishEnrichr library GO Biological Process 2018
Set type: genes annotated to a Gene Ontology biological process

Genes (13):
gem, gpr161b, homer1b, inpp5ka, inpp5kb, LOC100330028, orai1b, rem1, rem2, rrad, saraf, tspan13a, tspan13b

Gene list: regulation of calcium ion transport (GO:0051924)
